Organism: Homo sapiens
Source: MSigDB 2026.2.Hs, GO biological process

Members (18):
TRIT1, TRMT61B, TRMU, PUS1, RPUSD4, TRMT10C, OSGEPL1, MTO1, CDK5RAP1, HSD17B10, YRDC, ELAC2, TRMT5, GTPBP3, PRORP, METTL8, TRNT1, TRUB2

Set: GOBP_MITOCHONDRIAL_TRNA_PROCESSING
mitochondrial tRNA processing
Exact source: GO:0090646
